Transcription factor: CDK8 (cyclin dependent kinase 8) (part 4 of 4)
Species: Homo sapiens
Database: TFLink, small- and large-scale evidence

Targets, continued:
PJA2, CARS2, PPP1R3B, SMARCE1, PIK3IP1, WDR93, DZIP3, EEF1A2, MGST3, RRM2B, LACC1, CCL5, MMP15, ZNF71, ECH1, THBS4, NTAN1, ACTL6A, DDX11, MORF4L1, RAB31, FLOT2, ZFP69B, TENT2, TULP4,
LGALS3, CDC42EP5, ACTN1, IZUMO4, ZNF503, DYNLL2, GPRC5C, BAALC, CDKN1C, CCDC141, CYP2S1, GBP1, PLAU, ISYNA1, SIRT7, RNF34, STX5, C4orf50, SIN3B, FZD8, VDAC1, MYRF, PITX3, NOL9, ATP5F1A,
GPATCH1, TRIP4, NIPSNAP2, RNASEK, BCAT2, TAPBPL, SUMO1, SGMS2, B3GAT3, EIF1AX, POLR1F, GLI4, TMEM64, MRPL50, FAM20C, SYPL1, THAP3, ZNF525, SPTBN1, TULP2, EIF2D, TLN1, PEA15, TDRD12, NDUFC2-KCTD14,
FCF1, PFKL, SPATS1, INTU, REPS2, MIER2, FOXRED1, TIGD5, ATP8B4, GINS3, LRRIQ1, HACD2, GAS1, CTXN2, KLHL9, PPID, ABHD2, COL4A3, KSR2, ARFRP1, TIMM29, MEX3C, MYO6, CFAP53, MIS18A,
TNNC2, EPS8L1, CEP295, DOP1A, LRPPRC, MSLN, DESI2, TMEM62, WDR33, BBS9, NAT10, SLC7A11, RPS13, LECT2, SUMO3, GLG1, MSL1, ANKRD35, RNPS1, TREML2, COL9A2, HOXB7, DHX34, TMEM144, SIRPG,
GPR183, CDC42BPG, ARSK, ZNF860, TMEM184C, GADD45B, TSPAN18, INTS14, BMP5, ENTPD6, KDM4C, TMC4, NEDD9, CTNS, SATB2, ZC2HC1C, LAMB2, GSPT2, SH3BP4, PRSS51, ARAP1, STK38L, HMMR, PPP1R3E, MAPRE2,
CCDC181, OGN, CLN8, TRAJ52, SPRTN, VPS37D, SRPK2, RBM19, KCTD12, CFAP276, CSGALNACT1, TOP1, SLC25A17, ATXN7L3, MTDH, RNF4, FAM181B, SLC29A3, EXD3, SHANK1, PRRC2B, UGGT1, ITPKB, CTXN1, AP2M1,
NAA25, RBM38, MARK1, RASGRP4, PPP1R3D, BAIAP3, PLEKHM3, ADGRF3, NREP, CD53, RPS19BP1, SLITRK5, PCDHB8, COX11, ANKRD54, NTM, WDR45, HK2, SETD6, LRRC61, SZRD1, RNF121, CYP2F1, KICS2, EMC4,
AQR, RNF113A, ZC3H6, TACSTD2, C6orf141, POLN, SGCA, CRYBG3, G0S2, DNMT3B, OTULIN, UNC13A, GLRX2, UTP4, SARS2, DNAJC8, CREB3L4, CRACR2A, KLHL27, ANP32E, ASB13, TRIM58, TOB2, PRR5L, PYGO1,
B3GNT3, EIF3A, ACSF3, PFKFB2, GAB2, ERI2, RNF144B, ACTR10, FZD2, SFMBT2, GUCA2A, HNRNPUL1, TRGV2, NUDT12, TBC1D32, TSPAN19, PGBD5, HAUS7, MRPL20, RRAGD, TRIM9, IGLL1, PLK1, HYCC1, SLC71A2,
TRAJ24, MAN2C1, LPAR3, PGBD2, GADD45G, STAG1, BRD4, SNX5, CXADR, CDH17, RRAS, ATP1A1, PTX3, ADAP1, ARL2BP, PHF8, MYH2, ACSS1, XKR9, TEKTIP1, PFKFB4, IFI44, RAD52, MSN, H2AC6,
MCCC2, SCOC, ATF5, ELK1, LRIF1, MAOA, PIP4P2, NT5DC3, RPS6KA5, CAPN7, KRT7, INPP5J, INPPL1, ITGB1BP2, PTPRJ, SACK1G, CRYGN, ZNF449, ZNF484, CNTNAP1, FGD1, EIF1AY, SYT17, ARID4A, ATP1B1,
NOG, STAU2, IL2RG, UBQLN2, CD200R1L, DLL3, CRIP3, SRSF1, DENND2B, PAGR1, STMN3, BDNF, HBE1, ZNF23, MOCS3, PDK2, SDHAF2, TNS4, CREB1, DNAJC27, TMEM258, INPP5A, XPNPEP2, TNNI3, PGM2,
MIDN, SLC39A8, CDCP2, BLMH, TACR2, CHURC1-FNTB, ANKRD45, SLAMF9, FGFR3, IGLV9-49, ITGAV, TSLIG1, MRPL49, METTL22, SENP6, SPRR2A, TNFRSF25, CCS, LARGE1, VPS13D, PDLIM4, MATN2, UBC, PLA2G15, DNAH8,
DHRS1, ESRP1, LMNB2, C20orf173, PDLIM5, IGLV3-9, TFR2, HCST, HID1, DAB2IP, IRF2BP1, PPM1M, CMTM6, ANTXR1, DENND11, NECAB3, ZMAT5, CYB561A3, UTRN, SELENBP1, H2BC13, H2AC21, CLIP1, PTGR3, C15orf40,
WDR12, OGFOD1, TPRN, URM1, FUS, RCOR1, TICAM1, HSPA4L, LAMA3, GDPD4, FTH1, MYO1D, PROM2, FRAT1, SCFD2, OR13J1, ABCD1, SAXO6, NUDT19, HRK, GDI2, PLXNB3, ABCB8, C11orf16, RDX,
PPIF, CNKSR2, HSD11B1L, CCDC154, PPM1B, BNIP3L, ABRAXAS2, CHGB, LTBR, ZNF695, AP4S1, GRHL1, MMP24OS, VAMP3, NLRC5, ANO1, ZBTB2, SPMIP4, MYL3, SMPD3, KDM6A, ATAD2, EXOC4, IGLV3-10, CMTM7,
HIPK2, BCAS4, TRAJ12, MYOCOS, GRPEL2, RHBDD1, RFLNA, POLR2G, CHURC1, CFAP95, POGLUT1, ACP2, RMDN1, CLK4, SDHAF4, TRAJ54, BRD1, TRMT61B, SHPRH, RPS27A, KIF11, ERGIC2, RPL18, CNOT11, ATXN10,
MARCHF3, ANKDD1A, TRIM39, TAF15, STAU1, C22orf15, TRAM1, PHYH, PDE6D, XKR7, CCSER2, ERP44, DSC3, YWHAZ, HJV, TANK, STIMATE, PHF3, NUDT15, ESD, LHFPL6, SLC39A13, PYCARD, ITLN1, PSMB3,
PLAC8, ENTPD4, ADAMTSL2, CDIPT, SLAIN2, FAM199X, MYO9B, ERCC4, CYBRD1, PRR13, GPR107, SHMT2, GADD45A, ATP6V1G1, OXTR, MKRN2, SBK3, DENND4B, ARAP2, GHRHR, PABPC1, FSCN2, TUBGCP2, PDCD11, DHX16,
AUH, ZNF473, SNX11, NFKBID, ZNF791, SRSF11, ZFY, FMNL1, KDSR, SVEP1, SH3RF2, DBI, NUDCD3, TM2D1, PURB, CTSZ, ZSCAN2, TRAJ40, AGMO, STRIP2, MRPL18, GLIPR1L2, SYF2, HPS4, GNG12,
TRAJ23, CNN2, ZNF142, PROC, SLC12A6, HTD2, DNPEP, ZCCHC14, SMIM12, MTRNR2L8, CCDC14, PPIC, ZNF18, PMPCB, ZNF839, CPS1, BTBD7, CCR5, MADCAM1, SREBF1, NOL3, MTURN, INTS11, MOB4, AMPH,
GSAP, MS4A6E, SLC35F1, TMEM121B, ZNF625, ZNF808, SLC25A13, UBE2I, KSR1, XBP1, REEP4, ARHGAP21, ABHD5, PPP2CA, STATH, RASIP1, TMEM169, CIMAP1C, CHORDC1, RAB39A, PPHLN1, IL1RAP, COPE, GDF15, RWDD4,
RPL22, WAPL, HAGHL, GTF2E1, C4BPA, SAAL1, FOXL1, AKR1B15, ERN1, DUSP8, PUM2, GPR34, PI4K2B, ZNF568, CSF1R, SFXN1, CITED4, SERPINB9, ZCCHC8, PARP4, TECPR2, RPL3, TUBAL3, LRBA, KIAA1191,
SALL2, ZNF490, AAAS, DOCK6, LCN6, MCL1, STMND1, SFPQ, NLRP3, TBXA2R, SEPHS2, RIPOR2, PDGFB, EZR, DRC5, GTF2A2, USP24, SEPTIN1, SNX3, BBS2, ACTR3B, HRH2, ITM2C, SH3PXD2B, VPS52,
BACH1, FOSB, GIGYF2, TMEM186, CRYBG1, IGKV1OR2-108, NAMPT, RAB21, ATP6AP1, COX8A, CHFR, ATRX, SIX5, SHB, SYBU, PHF11, TPD52L2, ZBTB6, CDH1, TVP23C, TRAF1, CLPB, CPM, LAMTOR1, CCHCR1,
SLC16A5, FOLR2, NPPB, AZI2, SSH2, MYBBP1A, ARHGDIB, PRPS2, RMP64, C2orf15, NCKAP1, ALG1, STAM2, TMEM273, FAR2, P4HB, SSX2IP, SOX15, KCTD13, TRAF3, TIMM10B, EFHB, VEGFB, PARP11, BCORL1,
CSF2, CNTNAP2, GNS, LGR4, ITGA4, ARMC2, EML4, TRIM68, CNOT10, FASTKD1, CSE1L, SERTAD3, DZANK1, INO80C, PNMT, SLC25A1, SPSB2, PACS1, COA1, INPP5F, HOXA11, LCN8, MROH1, C6orf120, DNMT1,
TMPRSS15, EDF1, ZBED11, UACA, USP31, SPATA2, AAMP, LAMTOR2, APMAP, TOX2, VPS26B, PLSCR2, ACD, PRDX3, CHD8, UNC119B, ELSPBP1, SYN1, CLRN2, TUSC1, WDSUB1, FTSJ3, VAT1, SDR16C5, LEPROTL1,
MRPL40, TPST1, SDK1, GRAMD1C, PELI3, DOK1, BPTF, SAMD13, SHTN1, CD22, MSRB2, ZNF550, PRDX2, WNT6, HNRNPC, NT5C, CREG2, REEP2, F10, NELFE, ZNF546, ZNF878, TRAV10, MZT1, PDHX,
EPHX2, NKX1-2, GPR158, ARFIP1, BCAM, BACE2, APOL2, CACNA2D4, GRK5, BAZ1B, SCAPER, PBLD, MOB3C, SLC18A1, C9orf78, CTSH, EPS8L2, GABBR1, SEC14L5, BCAN, ZNF540, RPL7L1, IL4R, ENSA, EZH2,
FILIP1L, NXT1, KCNJ9, RRS1, ZP3, KATNBL1, KMT2E, PSMD9, TSNAX, WRAP73, ZBTB48, SUPT6H, ITIH4, PRDM8, SPDYC, TPK1, RABEP1, NUS1, GAS2L1, CCDC93, GRB2, POMGNT1, RASL11B, MST1, LILRB4,
ANKS3, SRRM2, FHIT, PIK3CG, NANS, PRMT7, MAPKAP1, DXO, CUL5, SIRAL1, PHC3, KCNH6, EIF4G3, FKBP9, MCUR1, SKIDA1, KIF13A, DNASE2, TMEM198, SSBP4, DDX59, S100PBP, GTF2B, KRABD2, SNX19,
CACNA1A, RPL26, INPP4B, MAK16, BNIP2, ZFYVE21, POLK, RNPC3, ATP6V1G2, ADA, MAP3K3, KBTBD3, CRAMP1, MFAP4, FIMP1, C19orf44, OLAH, ZNF619, LOXL3, ORC1, NME2, KANK1, FCMR, SLC40A1, SMC6,
METTL8, RASAL3, SERPINI1, SPOCK3, DUSP2, TLCD4, S100A14, NUDT13, GOLGA1, HCFC1, BLK, ZNF281, ARG2, PHOSPHO1, SLC46A1, GEMIN7, DUSP13B, SRSF6, TAX1BP1, ATP5F1EP2, MNX1, STARD9, MYLIP, WDR6, E2F1,
HES1, SYCP2, TRAIP, ARHGAP44, EPN2, NT5C3A, TACC3, EEF1A1, AHR, BTBD19, CYSLTR2, KIAA1217, USF3, GPATCH3, SLC26A5, TMEM59L, ZNF506, DOK7, XRN2, CCT5, MDM4, SH2D3C, GCSH, TFPT, SCAF1,
SLC39A6, MIGA2, THOC1, CHCHD7, KIF5B, ASIC4, ARMH3, HRH3, PGBD4, PYY, CYTIP, RAB36, EXOC5, GALNS, CCT7, GIMAP2, PRKAA2, DGKQ, PPP4R3A, CENPO, MT1G, BIRC6, SLC35F3, ZKSCAN1, TMEM265,
NCAM2, CXXC4, TARS1, ZNF827, ZFAND5, TSTD3P, MMP11, GAK, TNFAIP6, PIN4, ZNF197, GSTM3, NXF3, BST1, YAP1, TSSK3, LIN7C, GDF9, METTL21A, DET1, PPP1R13B, MMGT1, CCDC124, POU6F1, DNAAF10,
GPATCH4, H2BC4, ZBTB33, ARAP3, GUCY2D, GFI1B, CCDC122, RASSF6, INO80D, FAM234A, C4orf33, ARID3B, PTPN7, CD300H, LZTS3, TMEM80, CLINT1, ARL6IP6, SAMD10, IER5L, OTULINL, GZMM, ERCC6, IFNA2, SPRY1,
MB21D2, DGLUCY, RTL3, PDZRN4, PSD, NIPAL1, PREB, CARD16, PDLIM2, COL12A1, PUS3, GPS1, CHRNA5, CST5, KCNJ5-AS1, CNTD1, KATNAL1, TRIM52, PREX1, CUL1, UBE2J1, CORO2B, ZNRF2, ZNF384, MOSPD1,
UNC93B1, ARPC5, FBXO33, CHKB-CPT1B, ZNF615, GPM6A, LIMA1, UNC5B, GMEB1, GCNT1, MAP2K6, FN1, SPATA33, ZNF397, FAM110C, GPATCH11, FANCG, CCDC87, MRPS18B, NDUFAF6, ZDHHC23, VSIG8, BEGAIN, DCTN6, TMEM179B,
EHBP1L1, SLC51A, FANCI, VAMP2, TUFM, C1QL4, FAM120C, KCTD15, MAPK8IP2, SEC24B, NDST2, CLCN4, GLRX3, PLPP5, AGFG2, INTS12, TMEM243, FBLIM1, VWA8, TTC23, ENOPH1, SLC22A5, SLC38A4, ZSWIM9, EMSY,
C1orf122, TBR1, SEC62, SPATA6, ST6GALNAC3, AMY2B, AREG, PPP2R1B, CFAP221, PDIA6, CAPN10, PABPC4, RAD17, VPS35, PTGIR, SPRR2D, E4F1, CCNO, TEX12, TRAFD1, SLC3A2, HMBS, CNOT6, ELMOD3, EXOSC7,
LSM4, RET, ADAMTS3, STAC3, UQCC1, ZNF507, CPSF7, HOXA7, PMF1, TTC8, SEMA3E, EEIG2, XPOT, PDAP1, NLGN2, DIMT1, SCN11A, TTC39A, SGK2, ZNF777, C19orf33, SP6, BACH2, MKKS, CNNM4,
SHFL, RHBDF2, PPFIBP2, ZNF688, PCSK1, S100A4, TSPAN32, TASOR, DHCR7, TICAM2, PTGES2, HSPE1, SYS1, TNK1, ZNF823, PCOLCE2, EEF1B2, YBX1, PIN1, SYAP1, TBC1D4, PPP1R7, TAP2, GIN1, MTF1,
FGF3, CEP15, PIWIL2, STING1, SMPDL3A, TMCO2, ANKRD53, SLC25A16, UBE2L3, KIF16B, IL1RAPL1, ATL2, MDH1B, BMP8A, P2RY12, PLEKHG1, API5, MOSMO, PRRT1, MCEMP1, NLN, ISCU, ZNF599, TLNRD1, PPP6R3,
HSPA1B, H2BC26, RIDA, CDH24, PNPLA6, TMED1, PAQR8, SLF1, TRAV18, TPRA1, C11orf98, LAMC3, ENKD1, VGLL4, PLA2G2D, DSTYK, CLPP, RAD51AP2, OPN3, KLHL40, ADNP, MRPL16, SLC52A3, SERPINB13, THSD8,
AGAP3, FAM167A, ZNF674, MKX, IL10RA, HAS3, LRRN2, SOX6, RFXAP, SPRED1, DRG2, KCNJ5, SERPINB6, PLEKHM2, CD82, FAAH2, FAM43A, HAUS6, CMIP, LRRC20, MANF, SOWAHA, CCDC71L, KIAA1143, TUBGCP6,
MACROH2A1, RNF149, IRF3, KDM8, ATP1B2, SH2B2, SNX21, ZNF528, TRAJ3, PAICS, GPRASP3, FSTL3, ROBO2, TWSG1, GON4L, KBTBD2, ZNF521, TRIM29, PDIA5, THAP7, FYCO1, HES7, HNRNPD, TXNDC17, MTF2,
SRP68, UBA3, DEF6, CFAP418, MED27, RSAD2, MTFR1, OSGEP, DENND6B, NEK8, SPPL2B, PAPSS2, NPC2, RELB, EPHA2, CYSTM1, LMAN2L, PKP4, ADAMDEC1, NUB1, CHST4, FANCF, IFT27, OSTC, NEK10,
WDR55, CITED1, GLMP, SLC38A2, RIMKLA, PTPN4, LIAS, TNC, CDK15, OPA3, RPF2, KIDINS220, MMP1, USF2, ZNF148, OR6A2, SLC26A6, PRKAR2A, LYSMD3, NR2E3, GPA33, LENG8, GBP2, SLC9A5, ZNF768,
SDS, ERV3-1, MRPL9, SUSD4, HYAL2, LTO1, PLEC, DEPP1, MRE11, USP45, MDGA1, HOXA6, SUGP1, BTC, SNCG, TARDBP, ZNF132, ZNF41, DNAH12, YWHAE, ZFYVE16, CEP135, VHL, KCNQ1, GALNT1,
ALDH18A1, DCTN5, LRRC70, ZFAND2B, GALNT8, GLIS1, ENPP1, CDK5, MAT2B, NECTIN4, BAIAP2L1, FBXO4, CEP128, SLC43A1, OR52N2, CXCR4, NAIF1, CTTNBP2, FMN1, PSMC4, FNDC3A, ZNF189, HMX3, UPP1, ZNF644,
TNFSF14, DNAAF3, DIAPH1, YTHDF2, LNX1, DEFB135, MS4A5, RCC1, ZSWIM7, PCF11, IKZF5, ANP32B, DGCR8, NAA16, ETS1, GABARAP, PSMB2, DAZAP1, PCDHGC3, MYBPH, LOC102723971, ELP6, INPP1, OLFM2, PLEK2,
HIGD1A, PSMD7, C3orf80, PON2, MYORG, AIMP2, ZNF436, TSPOAP1, WDR90, PSMD13, ODF2, LY75, HIF1AN, NSDHL, KLRD1, CEP192, PLIN2, ZDHHC14, SNX18, MCRS1, TRAJ22, AGTRAP, PRR7, SMIM29, RND3,
HTRA4, RPL35, SNRNP48, HACL2, TRAF5, CBX2, ZNF598, FCRL5, SLC9A7, CLPTM1L, FXYD6, CCDC9B, SHANK3, WDR53, NDFIP1, ZNF251, ARSF, TCP11, SLC35H1, TRPC5OS, IL18R1, IRF5, DOCK2, MCTP2, SQSTM1,
DUSP7, KNL1, TNRC6B, USP32, RIOK2, CD151, ERCC6L, ZSWIM8, PHKG1, NRP2, CNDP2, TET3, HDAC9, FAM117B, HOMER3, SLCO6A1, NSFL1C, FEM1C, OPLAH, CALR, VEPH1, ZNF597, PSEN1, ARHGAP11B, KIF7,
MON1B, ZNF862, PPARG, CBY2, PARP8, C15orf62, RHEB, FAM227A, HEBP2, RP1, CLDN7, AKAP5, HTATIP2, EML2, ZNF345, RNF2, MMP19, BTN2A1, FRA10AC1, NDUFB2, TEDC1, HIGD2A, GINM1, SLC20A2, ZNF175,
KIAA0232, LYSMD4, KCTD7, DCTN3, SUCO, STXBP2, PER1, ADAM10, TLR3, CAPN3, MRPS21, TMEM18, ATPAF1, AGXT, ST8SIA5, BCL11B, PCGF5, ADSL, EXTL1, HMGXB3, SHPK, ISL2, TOMM20L, CCDC28A-AS1, SMAD7,
ANXA2, ADARB1, CHD9, MYH15, TYROBP, IGLV4-3, SPRING, CASTOR3P, HGS, TRAM2, DDAH2, TRPV2, ZNF512, FRS3, GANAB, GET3, CAND1, GPSM3, MED31, CACNA1S, KAT6A, UTP18, COPG2, SMC1A, RUSC2,
FXYD7, SLC27A1, LCA5, TVP23A, GARIN5A, LARP6, MLF1, N4BP3, BEX1, USP25, GNL3, NPC1, CLPSL2, EDARADD, CLP1, UBE2G1, RAB20, ASB1, TLN2, ZC3H15, UBE2Q2, GFM2, NR2C1, ZNRF3, ZFAND4,
NFX1, ZNF564, GTF2E2, TIGD3, DHRS3, MUTYH, MTCL1, AEN, CRYZ, PMM2, NGFR, CHADL, IDI1, KCNJ2, ERMARD, CDK2AP1, SMG7, ACBD4, PIMREG, SPRY4, NCOA5, FST, ADCY10, CAPN15, VPS11,
TSLIG3A, LAX1, SNRPB, APLN, ARRDC1, ZEB2, PIGP, TRAPPC4, TSACC, SAMD15, HCN4, EGLN2, FAM78A, FNDC3B, CEPT1, PARP1, TMEM240, ZNF45, MGLL, GFOD2, NAV2, CD99, UCK1, JUNB, EIF6,
SLC25A15, JRK, CELF1, ZNF57, RAB44, NUCLEOLIN, RSPH4A, AK6, DHCR24, SPATC1, ALDH16A1, COMMD4, CEP162, DVL3, TMCC1, ENTPD5, WDR59, PYDC2, ZNF627, PHACTR1, CCDC146, AFF3, MPC2, CD59, SLC25A18,
SLC45A3, NUP62CL, NDRG4, NDUFC2, ZNF275, CHRNA9, TBL1XR1, KCTD2, PHF6, SLC12A5, PIGK, PPP1R37, PLD3, PIP4K2B, MGARP, PXT1, FBXO2, DERL2, VAMP7, ST6GALNAC1, HMGA1, SAT1, TINAG, LRTM1, HDGFL2,
RTP3, ZNF444, MAF, EID2B, SIRT5, CT62, SLC13A3, PYROXD1, KPNA1, SEC23B, MRNIP, CNIH1, NBPF15, HSD11B1, HOXD3, RUFY1, PCMTD1, SRGAP3, FBXL9P, SLC25A46, ANAPC2, FUNDC2, TRABD2B, NFKB2, FBXL22,
TTLL7, SCAF11, SUPT7L, FEZ1, POLD3, PLLP, FOCAD, ZNF788P, RPL4, ENO4, PPDPF, MS4A6A, LYPD6B, PPP5C, NWD1, HMCN2, PMS2, ZNF658, TNFRSF14, SUCLA2, XPNPEP1, TCTN3, LETMD1, SUGP2, PANO1,
UTY, FAM24B, FBXL17, MAP1LC3C, ERCC1, SUFU, ESAM, EDAR, COX10, KIFC1, GPR137C, ACVR2A, OAZ3, ING3, ALKBH5, AK3, TMC1, SLC25A32, MICU3, LRRC14B, ZNF654, TCTN2, PWP1, ARPIN, SMG9,
SCAMP3, KIAA0319, PSTPIP1, NDUFS1, ZNF285, HS3ST3B1, NF2, PCDHGA11, PAM, LIN7B, PRKCB, BTNL8, UBASH3A, DNAJB11, UPK3A, NEU1, ADGRG5, KPNA3, SHKBP1, EGR1, UROC1, TIGD4, NR4A3, MACIR, TRMT1,
HTATSF1, NBPF11, MED6, CCDC69, RNF20, VTI1B, SNAPC4, CEP170, LSM14A, ADAMTS2, CIC, SH3BGRL3, FXR1, ADAM15, CD4, HELQ, SMIM15, MBOAT7, MED8, TUBA4B, RAD1, DNAJB7, LRRK1, PFDN2, POC1A,
ZNF277, CEP164, PTBP1, DPH6, DNAJA2, NUP205, ECSIT, ESS2, PLEK, ALG14, SLA2, HTRA2, SLMAP, FAM161B, TOMM40L, S100A3, TMEM59, MMP14, TRAJ29, ZNF274, ODAD2, NECTIN1, PRRX1, ZNF774, RAVER1,
UBR5, GLI1, GABPB2, PDE6G, SLC10A6, FLNA, E2F6, HSD17B14, ARHGAP11A, GNL3L, MROH8, INAFM1, MCM2, MEOX1, MMACHC, ZBTB5, PITPNM2, ZC3H8, UQCR11, POLR2J3, GPAA1, UBE2L6, BLOC1S5-TXNDC5, PRR3, TMEM158,
GEMIN2, MAPK1, CRACR2B, XYLT1, GOLPH3, MFNG, GINS1, PNCK, PSMG1, RGL1, TUBD1, CNTROB, ACTB, NDNF, KCNC4, COA6, SLCO2B1, BEND5, MRPL37, POLL, GYPE, MAP2K3, PTPN1, CFLAR, NCAPH,
CENPH, ZNF44, DCAF7, MYL9, NEIL2, IKZF1, SWI5, SDK2, ZNF671, SBF1, RSPH1, PSRC1, PPIP5K2, GIT1, RNF141, SUGT1, YY1AP1, MAD2L1BP, RNF151, HSPH1, SHANK2, PLEKHA2, SLC27A2, JAK3, BET1L,
YAE1, CDK11B, SON, CCDC33, GPR160, MAD2L2, NSA2, SAMD14, NAA38, HPRT1, POC5, ANAPC15, ALPG, TMPPE, POLR3C, RPS8, CPE, NPHP3, AEBP2, DAGLB, TTC24, DCLRE1C, LYSMD2, CD55, SCML4,
PLPPR2, SYDE1, CKLF, MAFF, LRRC41, ZSWIM4, LRRN4CL, BRINP3, RAD21L1, CBFA2T3, ZNF440, MAFG, BTK, HNRNPH1, PAF1, GGH, ZNF614, FAM9B, LIX1L, PCDH7, PRAG1, UBE2Q1, CCDC22, TCP11L1, ZNF37A,
PRC1, ZNF544, ZNF207, LRRC8C, ABCC2, ZNF33B, ZGPAT, TRIR, PIP5K1A, TAPBP, LIAT1, CAMSAP2, ZNF273, GPAT4, NOC2L, OPRL1, SPINK2, POLDIP2, CLGN, ACVRL1, RPS24, CCDC32, MARCKSL1, PLCL2, MRPL38,
SCAND1, HNRNPLL, C8orf58, FAT4, CHTOP, SAMD4B, MCMDC2, FAM184A, CEACAM5, RPS15A, SEZ6L2, TIE1, KCNA3, OR6K6, SLC20A1, ATP2A1, ZSWIM1, PHACTR3, OR10J3, SRGAP2B, NUP210L, RALGAPA1, YWHAG, ATG2B, CPVL,
CST7, ELF2, C2orf81, MPRIP, COPS5, MANSC1, POLD1, FGF7, PTPRN, ATP6V0C, ZSCAN21, DOCK1, FEM1A, SLC35A5, KIAA0753, MGME1, SLC6A20, NT5DC2, OSBPL7, POGLUT3, GIMAP8, CRIPT, HACD3, MTFP1, ACSL5,
MVD, TMPO, CCDC47, PLCL1, PSAPL1, RCOR3, SYCE1L, FRMPD2, DDX39B, AKR7A2, PLD1, LAPTM4B, MED19, PPP1R21, ARHGAP5, GLB1L3, ILRUN, DIP2C, EFCAB12, RFX3, ATP6V0A1, RBSN, CRIP1, ITPRIP, ATOSA,
MRPL33, TP53RK, RAB40B, TRAPPC6B, TOPBP1, FAU, CDKN2AIP, LMF1, KIAA0930, ODAPH, DDOST, GSK3A, ALPP, SLC44A2, HSP90AB1, SEC14L2, KLRG1, NLRP1, CEP55, SRSF7, GPR85, BCAS2, THOC6, AKR1C3, AMN,
TXNDC15, KCNG1, EEF1D, EIF3J, C16orf96, ST8SIA4, CKAP5, PPFIA1, SEMA3D, ZNF404, STX19, VGLL2, CIB2, CATSPERE, ATF2, UBE2D1, INPP5B, SLC35E3, TLR5, SLC25A40, LBH, GALNT10, ZBTB4, TM6SF1, GHDC,
TLL2, ORAI1, KMT2C, HIRIP3, GTF2A1, GOT2, ALOX5AP, TAF3, INTS9, BIK, FGFR4, ARFGAP2, DNAJB6, TMEM170B, MIB2, ZFP41, PITPNM1, SDR39U1, SNRPD1, MAP6D1, TREM1, C1orf56, NPB, PRSS8, RPL3L,
PFKM, B4GALT3, PELP1, USP40, NPTXR, MS4A4A, OR51M1, NXPH4, TMEM253, EPCAM, DPF2, DCD, ACTMAP, ZBTB35, RAB3B, GMDS, CWF19L1, TPD52L3, ZNF841, NXPE3, EXO1, FSTL1, PTK2B, ARHGEF17, TM9SF4,
ZHX3, GAN, FAM169A, CC2D2B, TMEM245, BCL9, IK, NUDCD2, COPRS, PTPN9, MCF2L, JSRP1, MTRES1, THBS1, HPDL, H2AC4, BARD1, EMP1, STEAP1B, ELAVL4, NCKAP1L, LRRC58, BUB1B, EIF2S3, RPS4X,
RAB5A, GAB3, IL17RD, IER3IP1, TACC2, PHLPP2, TKTL1, ITCH, ATP11A, ZC3H13, NUP50, ATXN7L3B, POGK, TSC2, CHAMP1, ENO1, UMAD1, ATP6V1E1, C19orf53, SHROOM1, CAB39, CSTPP1, CFAP410, B4GALNT2, C15orf61,
BUB1, PPP2R5A, ICE1, SMG6, ST3GAL5, HDAC4, KIAA2013, SLC60A1, ALG9, KRT80, UBE2V1, EP400P1, RNF215, GPAT3, ZNF789, TRAJ4, CD101, CDC25A, NDOR1, MORN1, KATNA1, CALCOCO2, TUBB4A, PER2, MRPL19,
GPBP1L1, U2SURP, TREX1, SDC3, KLHL13, STC2, MSI2, HNRNPA2B1, ILK, SCRN2, MRPL17, MPIG6B, CD81, GOLGA4, TM4SF5, GGT5, GABRB1, SCN8A, FBLN2, SLC39A10, SHC1, DRC3, MEGF6, SRSF5, SH3BP2,
SETD3, NRL, SPTY2D1, PADI1, EDN1, TSNARE1, RNASE3, TAL1, ACOD1, PRDX1, FRMD4B, MLLT3, TMEM52B, GTF2IRD1, NCAPD3, NIPSNAP3B, FBXW5, ATXN3, WDR76, TAX1BP3, GDA, FAM76A, DCAF8, FAM120AOS, TMEM160,
HMGA2, RAB32, NUDT22, JKAMP, AMH, SECTM1, SELENOW, DACH1, USP38, PLCB2, UNC45A, RNF13, EIF4A3, NCS1, APOL1, CYP1B1, POM121L2, BCL7C, KRT10, NAA35, RYBP, NUDC, TYMS, RPS6KB1, COPB2,
FGD2, SLC26A11, AMZ2, CA12, SLC38A6, ANKRD18A, ZNF90, CD1B, SLC5A11, NME6, TYK2, EDDM13, PCCA, MRPL4, LZIC, VAT1L, GTF3C5, RPRD2, ENAH, STT3B, NFKBIL1, MMP16, GNG5, CEP70, ZNF235,
TMEM141, CENPBD1P, MBD2, ALDOC, NEDD8, CATSPERD, ASAH2B, TENT4A, FAS, SCYGR10, TBX6, JADE1, CDAN1, YLPM1, RAD51C, TIMELESS, SEC61B, BRPF1, SRBD1, PSMA8, CD86, PUS1, PUF60, NKG7, SDF2L1,
RAB24, KDM3A, ACTR3C, VPS53, KLHL8, PNPLA8, NEURL1B, COX14, EPS15L1, LSS, EMP3, NUP37, ZNF781, CXXC1, GPX2, TIMD4, TMEM230, LRRC34, FMR1, LAG3, PSMB5, IGFBP6, PLEKHD1, CENPC, GIMAP7,
GEMIN6, SLIT3, PBK, LMCD1, EGR2, SPAG5, PIEZO1, BSN, SH3BGRL, PARK7, ZDBF2, FKBP15, CLHC1, SLC29A2, CHMP4B, FUT7, ANKRD33, FUCA1, ZBTB9, DNA2, CFAP20, MTPAP, C1QL1, CTC1, CLBA1,
ZNF783, TEN1, ZNF8, SFXN4, CD244, RAB3D, UBE2M, TEX54, ARAF, ACP6, CLEC1B, ZNF552, FZD3, SERPINB1, DUSP10, UROD, HHAT, TRGV1, KIF20A, PFDN1, RNF135, ZNF680, MRPS7, CCT6B, PRM2,
NKAPD1, DSE, LNP1, RPAP3, SIAH2, A2M, EGLN1, TMEM229B, TOMM34, CALML4, SPAG7, CCDC138, PROSER2, MOAP1, GIPC3, RBM43, CTNNBL1, FAH, STK11IP, UBE2E1, LHFPL1, IFT57, VWC2L, FAM13B, FHL2,
OR52N4, PSMA3, C5orf67, MOCS1, OSTM1, SLC25A10, NACA, ARL14EP, RASD1, PUS7L, IGBP1, RIPK2, RHOB, CYP4F22, DYNLT2, HNF4G, WBP2, CD8A, PYGM, C12orf60, USE1, MCM3, LSR, NXNL2, ARID4B,
BTN3A2, SHH, TXK, COQ6, CABIN1, APBA3, ANKRD9, ATP5F1B, ISCA2, CORO1C, PYGL, JOSD1, DNMBP, SLC26A2, TMED4, TESK1, FRY, HMG20A, SMAD1, ALDH7A1, MICALL1, MRPS5, CBLB, ZNF347, IGSF9B,
ART5, FFAR4, CCDC71, TMEM52, TEAD1, STK17B, FOXP2, CTDNEP1, NGDN, DLX3, GTF3C3, CAVIN3, COPA, SP1, ERF, DNAJB5, FBXO48, NMRK2, HFE, TRPM5, TRAJ17, GOLGA7, DENND5B, SDSL, ME2,
SURF1, OIP5, NCOR1, ATP5ME, CLSPN, SOX7, SLC14A1, IL27RA, SAR1B, BAX, PAK4, MADD, SLC11A2, TRAJ41, KRT18, SECISBP2, ANO6, CASK, LAT, CSTF1, DCUN1D3, TFEC, ZBTB41, SLC6A9, NBPF9,
ULBP3, PSD2, PALS2, CAP2, NRG2, CLIC6, BCAR3, HHLA2, NCOA3, IL19, PGGT1B, LRRC23, FKBP4, CDKL1, TACO1, CDC40, IGF2BP1, FBXO45, LAIR1, ROM1, PDPK1, PTP4A2, CTAGE1, ELOC, S100Z,
ABCB9, UGP2, KCNQ5, GRHPR, HIRA, RANBP17, SNED1, NABP2, AJM1, TMEM266, PM20D2, CHSY3, TRIM6-TRIM34, RPRD1A, NME1, ARMC1, KCTD3, SGCE, YPEL5, ABHD14A-ACY1, TDP1, DPP4, CDK7, C2orf69, C20orf96,
SMU1, KPNA7, PROSER1, FAAP100, TFRC, CASZ1, CFAP73, PRR5, TCTA, CLTCL1, USP2, SLC2A14, LYPLAL1, C19orf73, ZNF446, RBM12B, PRDM10, MYG1, KANK2, SLC38A1, NFATC2IP, NUDCD1, PAK1IP1, ABCA6, PYM1,
CNPY2, CYP51A1, EIF4G2, DUSP12, CCDC136, BZW2, HBG2, ABRACL, HDHD3, MBTPS1, PCDHGA10, MAP4K1, CCT6A, DNAJA3, SMARCA1, LRRC56, FPR3, SRXN1, PKN1, UBB, NINL, IER2, CCN2, TIMM13, IFT38,
GMPPA, TP53I13, HECTD2, RAMP1, OSTF1, RAB11FIP2, ANKRD17, NUP210, GTF2H5, P3H3, RAB11FIP1, SEMA7A, CD37, TASOR2, CYBC1, DNAJC11, KRTAP4-6, USP35, CD99L2, ETV4, OSR2, MRAP2, DDX55, MS4A7, DNAJC25,
PAQR4, H1-0, ZSCAN31, PHF5A, TMEM11, ITFG2, LPCAT2, MSX1, TMEM187, ZNF438, KRTCAP2, ZNF687, TSR2, NOTCH3, RABGAP1L, TREX2, BAK1, NFATC3, CEP104, SEMA3A, PLCB4, CFAP251, ZNF879, GAS7, JRKL,
ZNF837, NIPAL3, RAB7A, CLCN3, SLC6A5, PLAUR, RBM42, FCGRT, SMARCA5, SLC2A4, SH3GLB2, ZFP2, WASF2, CHMP4A, RIMOC1, GALM, CLUL1, MANSC4, FBXO25, DENND1A, EXOC3L2, ERCC8, IP6K2, ZYX, ALDH9A1,
TPX2, IMPDH1, RPL14, CDS2, OTUD5, DOCK5, MBP, CCR1, NDUFV2, EVI5, NAA15, ZNF83, VANGL2, MORC2, COX17, MAP3K4, HNRNPH2, GLE1, GTF3A, STXBP5, TTC21B, CRTC1, HLX, TRIP6, TUFT1,
CBR4, PHGDH, ARL3, ARL1, RPL17, ATP13A4, C2orf72, GEN1, CHRNG, EIF5, ZNF606, P2RY2, HIGD1C, GTPBP3, CDK1, PPARGC1B, RBPJ, LANCL2, DDX41, TIGD1, DDA1, MOB3A, LRCH3, PLEKHA6, ORMDL2,
NINJ2, F12, ZNF608, RASD2, ERO1A, SLC5A3, DLX4, BAG6, ASCC3, HIP1, ACOXL, FAM3C, CCDC180, RHOD, ANKRD16, DCAF6, YPEL1, P2RX6, LSM8, CASKIN1, ZNF254, IL1R1, CLOCK, PRKAB1, RIOK1,
TMEM69, STUM, LHB, GSDMD, BBC3, EBF3, ZFAND6, ESR2, ABTB1, NT5DC1, EFHC2, SLC27A5, SH2D2A, TASL, APBB1IP, RUVBL1, GAPVD1, ZBTB10, RAB1A, CHEK2, DPCD, PGF, SNRPA1, PAN2, PPP6C,
NDUFB7, COQ8A, NUP214, RNF224, WDR89, PKNOX2, LIMK2, GCDH, GPX7, PNRC1, PPP6R1, RND2, PPP1R15B, SPRED3, PARD3B, THOC7, PRICKLE1, TBC1D31, ASS1, STARD5, OGFOD2, PLS3, EMC3, PDE6B, TTC4,
MED25, PWWP3A, TM4SF4, KPNA2, ALOX12, SRP72, MAP3K9, RPLP2, PRDX4, AIF1L, NASP, PCYOX1L, TMEM209, SLFN5, SLC25A29, ANTXRL, GAREM1, CSMD3, ETS2, IFITM2, LRRC73, ADGRE3, DOLK, NKD2, RALGPS2,
DYNLRB2, LAP3, MIIP, ZNF696, EHD1, CNR2, SNU13, ARHGEF6, NFE2L3, ZHX1, PITPNB, AFF4, CDHR4, KLHL42, RPL36, IQSEC1, HDHD2, CENPT, MICOS10, FAF1, UROS, IFIT2, STYXL1, AFTPH, LLPH,
SGTA, ITPKC, UCHL3, KRT222, TMLHE, TOPORS, TMEM134, FBRS, SSR1, TGFA, NKAIN4, MAP7, TRIM21, PDCD2L, FOXN3, ENGASE, ZNF140, AGAP2, KCTD1, SCRN1, TROAP, COG1, NEUROG2, FZD6, PPP6R2,
CAPRIN1, XAB2, BBS7, PHOSPHO2, TBC1D20, TRDJ1, PNPLA7, NRDC, AK1, PIGO, ZNF792, TEF, SCYL2, POLDIP3, STEAP3, TNFSF9, ZNF12, TMEM98, MRPS18A, APCDD1, ARSG, ZNF620, TAB2, TPP2, NEK6,
BICD2, AGPAT4, SNTB2, TMEM132A, TBC1D30, STAG3, TFAP2C, CCDC184, MARCKS, NKTR, ABT1, PCDH1, SCARB2, EOLA2, NIPA1, NFKBIA, ZNF697, MRPL32, MPC1, LSP1, TOGARAM2, ZDHHC12, NFU1, UBE2H, COMMD7,
SAP18, MSMO1, TSPAN14, SLU7, SLF2, EPB41, MALRD1, FAM227B, NMT2, RBX1, USP44, ISLR, DGAT2L6, CYC1, IL5RA, MYO5C, PI15, PIK3C2A, KIF9, NHP2, OSBPL8, SLC38A8, DDB2, ZNF280D, RLIG1,
NOL4L, EIF3I, TTC21A, TRAPPC5, DDIT3, CIMIP5, DMAC2L, BCLAF1, TMEM131, TMEM143, AIG1, SMURF2, NADSYN1, NOXA1, HINFP, MRPS12, MAGIX, MGA, DBN1, UNC13D, CYLD, PUM1, ZNF383, CNIH3, TMEM242,
KRI1, RHNO1, PTEN, PEX6, PRSS23, GRIK3, AKAP7, SGSM3, RUSC1, MEF2C, AGGF1, SLC12A2, CDCA2, TMEM135, DONSON, SOD2, CSRP1, PDCD6, SELENOT, PSMC3, FOXO4, KLHL32, PIP4P1, CNNM3, MMP23B,
TTLL11, ANKRD2, CCDC107, FAM117A, TGIF2, UTP15, AKT3, CLECL1, PTGES3L, SRR, PIAS1, CBLC, CASP10, SNX8, RBPJL, OSBPL2, FOXN2, STXBP4, CNGA3, MEPE, APOBEC3D, ATE1, SDC1, THAP5, SOX9,
TMEM14A, KIF21B, H2AC18, SAXO1, DNASE1L2, CD248, ALS2, PIP4K2C, MGAM2, TPGS1, IFT56, TJP1, DORIP1, FOLR3, NUP43, TARM1, LTBP3, DCAF15, HNRNPDL, BEX4, ACAP3, BSPRY, ATF7, MTMR4, AP5B1,
SLCO4A1, ULBP2, VILL, VRK3, RFFL, UCKL1, ABITRAM, KCNG3, RSKR, AZU1, SLC16A7, TRIB2, BEND6, SNCA, ANKUB1, CHRM1, MMP26, CFAP126, SUPT5H, YTHDC1, LYN, MGAT5, RCE1, KLK7, ZDHHC9,
DNAH3, RANGAP1, HMGCL, GNPNAT1, C11orf96, CYFIP1, SUZ12, LIN54, ZNF92, TUSC2, LANCL1, VARS1, B3GALT6, KRT36, ATG12, H2BC3, LONRF1, SLX9, HMGN4, CLTA, TMEM217, IGLJ2, ARHGEF7, TRAF7, PRL,
TBX10, TNKS, ALKBH8, WARS1, NFASC, MTERF4, TUBA1C, UBR4, PATZ1, POLR2D, SCFD1, PACS2, RPS27, B4GALNT3, ZSCAN5A, SLC18B1, PNN, ESPNL, SLTM, SLC67A1, HDAC3, NEU4, SLC35A2, PRDM11, LZTS1,
AGMAT, GNPTAB, CAPN5, UMODL1, UPF1, ANKRD33B, MPEG1, MECP2, SUMO4, ZNF628, CCDC126, ADM5, PLCD4, ZFP3, ZNF799, XYLT2, ZNF652, TSTD2, RNF217, NRIP1, PSMD11, PSMA7, ZNF202, NDUFAF2, CCAR1,
HEMK2, PPP2R5E, XRCC3, C1QTNF6, DNTTIP2, MATCAP1, MYCBPAP, CCDC102B, IQCF1, ACIN1, NDUFB11, LCE1E, KIF15, TADA1, BICD1, GIGYF1, SLC10A4, TRBJ2-2, PLEKHF2, P4HA1, RELCH, RTL10, CRLF1, DDX54, TAF5,
TMTC3, KEAP1, GSS, ADAMTS15, NRGN, SLC25A45, CISD3, RAB6A, IRS2, TIMM17A, TMEM255B, NANOS1, OR6P1, KCTD18, TM2D3, MCIDAS, TUBB6, CMPK2, SLC25A3, AKR1E2, NCOA1, GLA, SEPSECS, BPI, UBE2U,
AVPI1, ARMC10, C19orf48P, C17orf75, ATP2C1, SPAG1, ARPC2, PCNA, KRABD3, CNTFR, HCFC1R1, JAK2, MTRF1L, RTN4RL2, NOLC1, LRRC8D, MED9, SLC16A6, ANXA6, MTG2, IRF1, HES4, QTMAN, FANCL, RAB4A,
ARHGEF11, GALNT11, CHTF18, NHSL1, BCL6, TSPAN4, CCL3L1, DNAJB2, FXYD3, SLC17A9, PNO1, USP13, HSH2D, PLXDC1, SLX4IP, TMEM127, SRRT, PTGFRN, HHEX, CREBRF, SCGB2B2, UBTD1, VENTX, NUF2, ECM2,
IPO9, WASHC4, LMNA, STRIP1, PHYHIP, TFEB, ACACA, WHAMM, STK10, OXER1, PARP16, CENPM, RAPGEF2, LITAFD, PARPBP, LPIN3, TRIM26, ZNF419, HSPA13, SSTR5, MT1A, FAM107B, ARHGEF37, SULT4A1, MED20,
SI, BBS12, LASP1, GLUL, TNRC6C, MPST, PRORP, PECR, EMC8, ABHD3, ARFGEF2, PHF12, POU2F3, FBXL16, CPLX2, SDCBP, ADCY4, CEP63, MTMR12, TEAD3, SEPHS1, COX7A2, BROX, LRGUK, ZNF84,
TRIM32, EFNA3, CIMAP1B, PIK3C2B, NLK, ZNF433, ANKHD1-EIF4EBP3, HAO2, CSF1, NHEJ1, GRAP2, ZNF256, DARS1, SGK1, NRDE2, ZNF700, SLAIN1, RPL24, LLGL1, RNF32, MAN1C1, TMEM150B, UBQLN4, HMX2, SOS2,
FHOD1, PYCR2, GPR151, BAP18, ZCCHC3, ADAMTS9, CCDC12, ZNF813, WDR17, ORAI3, ZSWIM6, LCMT1, ITGB3BP, IGFALS, BBLN, BRWD3, DYRK2, ST8SIA6, NOCT, ACTL6B, IRS1, C9orf72, DNAI7, ATF6, UPP2,
DNAAF5, PAPLN, RB1, MBNL3, RPL38, KIFAP3, SOWAHD, RRP1, FOXA3, GIMAP6, ABHD15, TTLL3, WNT3, RHPN2, SNRNP35, ARHGAP1, ETNK1, KCNIP1, HACE1, RPS6, YIPF3, ABCF1, SHISA5, CCRL2, TOX4,
SUN2, POLR3F, CR2, PRKAB2, ETAA1, MYL5, GOLGB1, ZNF286A, SLC25A27, SZT2, MAGI3, CDC45, NARS1, TMEM175, ZNF721, ZNF136, ASB8, EXOC6B, TRBJ2-1, PEX7, DHDH, INTS8, BACE1, ZNF624, GOLM2,
AVPR2, TSG101, MEI1, HGFAC, AK9, OR7G3, SRSF8, S100A8, CCDC172, EMC10, PRR36, BPGM, ENTREP1, SIN3A, MVB12A, RNF125, MNS1, LURAP1L, OR4D9, LBHD1, FDX1, TINAGL1, EXOSC2, USP16, ATP11B,
CMKLR2, MEF2A, PPA1, SURF4, EID1, MYSM1, PRSS27, ZCCHC7, UBXN10, MAP3K10, PRKD3, DNAAF1, GHRL, MXRA7, CARINH, C6orf62, TTYH3, ZCWPW1, POLA1, CYCS, PIGB, GLYATL1, CCDC171, ADGRF2P, PDE2A,
FAM218A, STAM, WWP1, FBXO36, COX5B, ERI1, RPS15, MLXIPL, RRP15, NCF4, LRP3, RHOF, FNIP1, REV3L, CLCNKB, STX2, C8orf82, PDXDC1, DPM1, FAN1, BST2, HPSE, CCDC144A, U2AF2, CNTF,
TTC39C, CEACAM8, TCEAL8, POLR2C, NCALD, EMILIN2, ZSCAN32, GOSR2, ELP2, KRT15, ZSCAN26, PCLO, NDUFA1, RNASE10, BTAF1, ENDOU, CLMB, STK17A, PTBP3, ZNF511, COA7, ASMTL, CCNC, PITPNA, C1orf216,
UBE2D2, ZNF296, ZNF180, SLC35B2, EIF5A, POLR1D, ZNHIT2, C5orf24, PLCG2, SNIP1, ZNF91, PTK6, FKBP7, CYFIP2, CATSPER4, BICDL2, ZNF362, TMEM168, FXYD1, ANKRD28, ATP1B3, BUD23, CERCAM, ZNF385A, BCL2L1,
IL4I1, P2RY14, TAF12, PSMD14, HOXA1, SEC24C, CSAD, RPLP0, CCL2, OSGIN2, ZFHX4, PRMT2IP, QARS1, MRPS15, ZNF875, AP1S3, PSPH, SAMD3, FAM219B, DIO3, NECAP1, ZC3H12D, TRIOBP, SLC16A11, FDPS,
ANKRD27, NAGS, DKKL1, HNRNPL
